# intermediate stratum of r10BL

Organism: Mus musculus
Source: Enrichr library Allen Brain Atlas
Set type: genes expressed above or below the brain average in a brain structure
Resource: http://www.brain-map.org/

Up-regulated or higher (301):
Aaas, Aanat, Abcc2, Abtb2, Accs, Acrbp, Adamts14, Adcy10, Adcy7, Adgrf1, Adm, Agbl1, Ahsg, Aif1, Apoa5, Apol6, Aqp9, Armcx5, Asb11, Asb2, Aspn, Atf3, Atg14, Atp2c2, Atp9b,
Awat1, Bace2, Bcl2l12, Bmpr1b, Bpifa3, Bpifb1, Brdt, Bsnd, Btc, C12ORF71, C16ORF90, C1qtnf6, C21ORF91, C2cd2, C3, C5ORF63, C7ORF31, Calcb, Capn3, Casp8, Casp8ap2, Ccdc110, Ccne2, Cd46, Cdc42bpb,
Cdc5l, Ceacam20, Cenpp, Cep57, Cimap1a, Clhc1, Cln8, Cmtm3, Cndp1, Col2a1, Cr1l, Cradd, Crat, Crispld2, Ctf1, Cth, Ctla4, Ctsw, Cxcr2, Cpn1, Cyp26b1, Ddr1, Depdc7, Dkk4, Dmbx1,
Dmp1, Dnai7, Dnmt3a, Dpm3, Dtl, Dut, Dynlt2b, E4f1, Edem1, Elf4, Eps8l3, Eras, Ercc8, ERVFRD-1, Etaa1, Etv3, F11, Fam170a, Fam170b, Fanca, Fes, Fgf15, Fgf20, Fktn, Folr2,
Frs3, Fxyd3, Gba1, Gemin5, Ghrh, Gja3, Glb1l3, Glt1d1, Gphn, Gpx7, H3c8, Hars1, Herc6, Hes2, Hmga1, Hmgcll1, Hoxb6, Hoxc4, Hs3st1, Hscb, Iho1, Ikzf1, Il12rb1, Il15ra, Il21,
Insl5, Irf9, Irx2, Itpr3, Jaml, Kank1, Kbtbd3, Kcna10, Kcna7, Kcnip1, Kcp, Kdm2b, Kdm5d, Klhl15, Klhl25, Klrg2, Krt35, Lcmt2, Letmd1, Lims1, Lin54, Lipe, Lipt2, Lmln, LOC101928991,
Lrrn4, Lrrc34, Lrriq4, Lsp1, LTO1, Ly75, Lzic, Mbd3l1, Mcm6, Med8, Mgmt, Mlxipl, Mmp19, Mos, Mpo, Mr1, Mrap2, Mrpl10, Mrpl19, Mrps2, Msh6, Mtbp, Mthfd2, Myb, Myo1f,
Nek6, Nfam1, Nfatc2ip, Nrf1, Nfe2l2, Nmral1, Nod2, Myc, Nr1h3, Nrg4, Odf2l, Olfm4, Optn, Or52l1, Otog, P2ry10, Palb2, Papln, Patl2, Pax9, Pdgfd, Pdpn, Pebp4, Pex11b, Phkg1,
Pigx, Pikfyve, Pinx1, Pkd1l3, Pla2g10, Plcd1, Plg, Ppip5k2, Prlhr, Prrx2, Prss21, Prss42, Prss45, Prss56, Ptpn18, Ptprt, Rarres1, Rcc1l, Reg3g, Rem1, Rgsl1, Rin2, Rin3, Rpia, Rtn2,
Rwdd3, S100a4, Samd11, Sdr16c5, Selenov, Sema4a, Sema4c, Sema5b, Setbp1, Sgcg, Shh, Shq1, Sit1, Slc11a2, Slc12a7, Slc12a8, Slc16a10, Slc18a3, Slc22a15, Slc27a2, Slc28a1, Slc39a6, Slc4a8, Rft1, Slc6a16,
Snx8, Sprr1a, Sprr3, St8sia4, Stat2, Stil, Synrg, Taar2, Taf1d, Tars1, TAS2R1, Tas2r146-ps1, Tbx21, Tcfl5, Tcp11l1, Tead1, Tek, Tex28, Tinag, Tlr1, Tlr2, Tlr5, Tlr7, Tmc4, Tmem114,
Tmem140, Tmem43, Tnfrsf11b, Top2a, Tprkb, Trmt11, Troap, Tsc22d4, Tshb, Ttc34, Ttll10, Unc119, Unc93a, Utf1, Vnn1, Vrtn, Vsig10l, Wee2, Wnt10b, Wnt2b, Wnt8b, Ywhaz, Zbtb40, ZNF275, ZNF408,
ZNF502

Down-regulated or lower (300):
Acad10, Acad8, Adam23, Adipoq, Agpat5, Agxt, Ahsa1, Alas1, Alcam, Anapc5, Ankrd7, Anpep, Apoh, Arhgap4, Arhgef5, Arid4a, Arih2, Armc1, Armcx2, Armcx6, Atad1, Atcay, Atf7ip, Atg13, Atn1,
Atp1b1, Atp6v0d1, Atp6v1e2, Atp6v1f, Baz1b, Bbs9, Bcl7a, Btbd6, C19ORF70, C1ORF54, C6ORF201, Cabp5, Cavin3, Cbx7, Ccdc125, Ccnj, Ccnl2, Cd300e, Cd84, Cd9, Cdc23, Cdc42ep2, Cdc42se1, Cdk17, Cdk5,
Cdk5r2, Cenpm, Cenpo, CES3, Chd3, Chpf2, Chrac1, Cilk1, Clcnkb, Cldn19, Clp1, Cnot7, Cnot9, Commd3, Commd7, Cpox, Csf1r, Ctsf, Ctu1, Cybb, Cybrd1, Dcaf12, Dcaf13, Dclre1a, Ddo,
Ddx41, Derl2, Dhrs7b, Dnaaf4, Dnajc10, Dnajc4, Dph3, Dsn1, Ednra, Eef1g, Efna1, Efnb1, Ehhadh, Ep400, Epha10, Erlec1, Esam, Exosc10, Ext2, F3, FAHD2B, Fam20b, Fkbp1a, Flad1, Flcn,
Fndc8, Fuca1, Gabra1, Gamt, Gdpd4, Gga1, Galt, Gimap6, Glb1l2, Glg1, Gnl2, Gpx8, H13, H2bc4, Hacl2, Hdac7, HIST1H2BO, Hnrnpl, Hook1, Ik, Inha, Ino80, Itpripl2, Jph2, Kctd11,
Kdelr1, Kdm3a, KIAA1598, Klhdc3, Klhl28, Klk10, Krt5, Large2, Ldb2, Lect2, Lonp2, Lrp1, Lrp6, Lrpap1, Lrrc4b, Ltbp4, Ly6g5b, Lyplal1, Lztr1, Macroh2a1, Macroh2a2, Maff, Mast3, Mau2, Med25,
Med29, Megf6, Metap2, Mettl16, Mettl25b, Mgat4c, Mgst1, Mif4gd, Mrpl2, Mrpl36, Mrps27, Mta1, Mto1, Nadsyn1, Nagpa, Ncln, Ncoa3, Ndel1, Nhlh2, Nipal2, Nme7, Nono, Nop2, Nos2, Npepps,
Nt5dc2, Nudt3, Nup107, Nup50, Olfml3, P4hb, Pabpn1, Pank3, Pcnx1, Pdzd4, Pdzrn4, Pirb, Pkhd1, Plagl1, Plekhb1, Plekhg6, Pon2, Ppa2, Ppargc1a, Ppil3, Ppil4, Ppp1r42, Prdm16, Pkd1, Prpf6,
Prrc2a, Prrt4, Psmd14, Ptges2, Rac1, Rbm45, Reep2, Reep3, Rfx1, Rimbp2, Rnase1, Rnase11, Rnf141, Rpe, Rpl13, Rpl22, Rpl28, Rps3, Rrp7a, Sack1c, Sdhaf2, Sdhc, Selenom, SERPINB4, Serpinc1,
Setd3, Setx, Sh3rf2, Sidt2, Six3, Slc16a13, Slc25a23, Slc35e4, Slc46a3, Smarcd1, Snrnp70, Snx30, Sorcs3, Sox9, Spam1, Spata1, Spata2, Spats2, Spcs1, Srrt, Srsf10, Ssrp1, St18, St8sia6, Stat6,
Stk16, Sulf2, Syde2, Tacc3, Tagap, Tapbpl, Tbcb, Tecpr1, Tmeff2, Tmem129, Tmem132a, Tmem164, Tmem222, Tmem234, Tmem245, Tmem47, Togaram2, Tpsg1, Trabd, Tram1l1, Trappc9, Trim45, Trim6, Trp53rkb, Trpa1,
Tspyl4, Ttc23l, Ube2h, Ubl7, Ubp1, Upk3a, Usp24, Usp26, Usp4, Usp43, Utp23, Vamp7, Vav3, Vps45, Vps53, Wdr83, Whr1, Wrnip1, Zfand6, Zfp280d, Zfp407, Zfp57, Zfp647, ZNF644, Zswim1
